GO term: NAD+ biosynthetic process
Species: Xenopus tropicalis
Database: Gene Ontology annotations
Description: The chemical reactions and pathways resulting in the formation of nicotinamide adenine dinucleotide (NAD+), a coenzyme that interconverts with its reduced form, NADH, in many redox and catabolic reactions. NAD+ is derived from various sources including vitamin B3.
Identifier: GO:0009435
Synonyms: NAD (oxidized) biosynthesis; NAD (oxidized) biosynthetic process; NAD (reduced) biosynthesis; NAD (reduced) biosynthetic process; NAD anabolism; NAD biosynthesis
Parent terms: is a purine nucleotide biosynthetic process; is a nicotinamide nucleotide biosynthetic process; is a NAD+ metabolic process
Child terms with annotated genes: 'de novo' NAD+ biosynthetic process from L-tryptophan (6); NAD+ biosynthetic process via the salvage pathway (2)
Aspect: biological process
Evidence codes: IBA biological aspect of ancestor; IEA electronic annotation; ISS sequence or structural similarity

Genes annotated directly (4):
- haao (3-hydroxyanthranilate 3,4-dioxygenase): acts upstream of or within, ISS; IEA
- nadsyn1 (NAD synthetase 1): acts upstream of or within, IEA | involved in, IBA
- nampt (nicotinamide phosphoribosyltransferase): acts upstream of or within, IEA | involved in, IBA
- qprt (quinolinate phosphoribosyltransferase): acts upstream of or within, IEA | involved in, IBA

Genes annotated directly: acts upstream of or within, IEA (5):
aspdh, kmo, kynu, naprt, nmnat1

Further genes annotated to more specific terms (4):
nmnat2 ido2 pnp afmid
